Organism: Mus musculus
Source: miEAA, NPInter mature

microRNAs (8):
mmu-miR-300-3p, mmu-miR-877-3p, mmu-miR-1967, mmu-miR-143-3p, mmu-miR-470-3p, mmu-miR-876-3p, mmu-miR-432, mmu-miR-1949

microRNA set: Bclaf1
